Organism: Homo sapiens
Source: Enrichr library Azimuth 2023
Set type: marker genes of a cell type
Resource: https://azimuth.hubmapconsortium.org/

Genes (9):
CLSTN2 CPLX3 FAT1 LAMP5 LINC00298 MYH11 PCDH9 TMEM132D UNC13C

Gene list: Motor Cortex-cross-species cluster-Lamp5+ GABAergic Neuron 1
